GO term: L-glutamine metabolic process
Species: Candida parapsilosis CDC317
Database: Gene Ontology annotations
Description: The chemical reactions and pathways involving glutamine, 2-amino-4-carbamoylbutanoic acid.
Identifier: GO:0006541
Synonyms: glutamine metabolism
Parent terms: is a proteinogenic amino acid metabolic process
Child terms with annotated genes: ammonia assimilation cycle (3)
Aspect: biological process
Evidence codes: IEA electronic annotation

Genes annotated directly (1):
- CPA1 (carbamoyl-phosphate synthase (glutamine-hydrolyzing)): acts upstream of or within, IEA

Further genes annotated to more specific terms (3):
- GDH3 (glutamate dehydrogenase (NADP(+)))
- GLN1 (glutamate--ammonia ligase)
- GLT1 (glutamate synthase (NADH))
